Phenotype: decreased size of the ventral trunk
Species: Xenopus tropicalis
Database: Xenbase phenotype annotations
Description: An abnormal reduction in the size of the ventral trunk.
Identifier: XPO:0128720
Synonyms: abnormally small ventral trunk

Genes whose perturbation gives this phenotype (1):
- st13 (ST13, Hsp70 interacting protein): morpholino injection PMID:17112317
